Transcription factor: DNMT3A (DNA methyltransferase 3 alpha)
Species: Homo sapiens
Database: TFLink, small-scale evidence

Targets (12):
- CDH6 (cadherin 6): inferred by curator [TRRUST]; PMID 19070387, 29087512
- CDKN1A (cyclin dependent kinase inhibitor 1A): inferred by curator [TRRUST]; PMID 24957603, 29087512
- CDKN2A (cyclin dependent kinase inhibitor 2A): inferred by curator [TRRUST]; PMID 17490527, 29087512
- ESR1 (estrogen receptor 1): inferred by curator [FANTOM4_via_DoRothEA]; PMID 15746193, 20211142
- IGFBP3 (insulin like growth factor binding protein 3): inferred by curator [TRRUST]; PMID 19070387, 29087512
- IL17A (interleukin 17A): inferred by curator [IntAct_via_DoRothEA]; PMID 22025620, 24234451
- IL2 (interleukin 2): inferred by curator [IntAct_via_DoRothEA]; PMID 21976679, 24234451
- JUP (junction plakoglobin): inferred by curator [TRRUST]; PMID 17998942, 29087512
- POU5F1 (POU class 5 homeobox 1): inferred by curator [TRRUST]; PMID 29087512, 22867868
- SETDB1 (SET domain bifurcated histone lysine methyltransferase 1): inferred by curator [TRRUST]; PMID 29087512, 16682412
- SFRP1 (secreted frizzled related protein 1): inferred by curator [TRRUST]; PMID 29087512, 24374650
- SFRP5 (secreted frizzled related protein 5): inferred by curator [TRRUST]; PMID 29087512, 24374650
